PD178293
Homo sapiens, Probes & Drugs

Targets (4):
- SLC6A4 (solute carrier family 6 member 4): cellular pActivity 7.7
- SLC6A2 (solute carrier family 6 member 2): cellular pActivity 5.92
- SLC6A3 (solute carrier family 6 member 3): cellular pActivity 5.42
- KCNH2 (potassium voltage-gated channel subfamily H member 2): cellular pActivity 4.79
